Compound: CEFPODOXIME PROXETIL
Species: Homo sapiens
Database: Probes & Drugs

Targets (11):
- ABCB11 (ATP binding cassette subfamily B member 11): cellular pActivity 4.09
- DACA: inhibitor; drug target
- DACB: inhibitor; drug target
- DACC: inhibitor; drug target
- FTSI: inhibitor; drug target
- MRCA: inhibitor; drug target
- MRCB: inhibitor; drug target
- MRDA: inhibitor; drug target
- PDE4D (phosphodiesterase 4D): biochemical pActivity 4.54
- PTGS1 (prostaglandin-endoperoxide synthase 1): biochemical pActivity 4.74
- SKA: biochemical pActivity 6.1
